Organism: Canis lupus familiaris
Source: Gene Ontology annotations
Aspect: biological process
Evidence codes: IBA biological aspect of ancestor; IEA electronic annotation

Genes annotated directly (4):
- EVA1A (eva-1 homolog A, regulator of programmed cell death): involved in, IBA
- MLST8 (MTOR associated protein, LST8 homolog): involved in, IEA; IBA
- MEAK7 (MTOR associated protein, eak-7 homolog): involved in, IBA; IEA
- IGBP1 (immunoglobulin binding protein 1): involved in, IBA

Genes annotated directly: involved in, IEA (8):
- CCDC88A (coiled-coil domain containing 88A)
- EIF4EBP1 (eukaryotic translation initiation factor 4E binding protein 1)
- GATA3 (GATA binding protein 3)
- LARP1 (La ribonucleoprotein 1, translational regulator)
- MTOR (mechanistic target of rapamycin kinase)
- RICTOR (RPTOR independent companion of MTOR complex 2)
- RPS6KB1 (ribosomal protein S6 kinase B1)
- RPTOR (regulatory associated protein of MTOR complex 1)

Further genes annotated to more specific terms (10):
NPRL3 RPS6KA6 RPS6KA5 MAPKAP1 SYAP1 CARD11 PRR5 SESN3 PRR5L PINK1

GO term: TOR signaling
The series of molecular signals mediated by TOR (Target of rapamycin) proteins, members of the phosphoinositide (PI) 3-kinase related kinase (PIKK) family that act as serine/threonine kinases in response to nutrient availability or growth factors.
Identifier: GO:0031929
Synonyms: target of rapamycin signaling pathway; target of rapamycin signalling pathway; TOR signal transduction; TOR signaling pathway; TOR signalling pathway
Parent terms: is a intracellular signal transduction
Child terms with annotated genes: TORC1 signaling (9); TORC2 signaling (9)
